# cellular detoxification of cadmium ion

Organism: Dictyostelium discoideum
Source: Gene Ontology annotations
Aspect: biological process
Evidence codes: IBA biological aspect of ancestor

Any process that reduces or removes the toxicity of cadmium cations in a cell. These include transport of cadmium cations away from sensitive areas and to compartments or complexes whose purpose is sequestration.

Genes annotated directly (1):
- DDB_G0291187 (hypothetical protein): involved in, IBA

Identifier: GO:0098849
Parent terms: is a detoxification of cadmium ion; is a cellular detoxification of metal ion; part of cellular response to cadmium ion
